# neutrophil-mediated killing of symbiont cell

Organism: Candidozyma auris
Source: Gene Ontology annotations
Aspect: biological process
Evidence codes: IMP mutant phenotype

The directed killing of a symbiont target cell by a neutrophil. The symbiont is defined as the smaller of the organisms involved in a symbiotic interaction.

Genes annotated directly (1):
- GCN5 (histone acetyltransferase GCN5): acts upstream of or within, IMP PMID:40066990

Identifier: GO:0070943
Synonyms: neutrophil mediated killing of symbiont cell
Parent terms: is a killing of cells of another organism; is a neutrophil mediated cytotoxicity
